# erythrokeratodermia variabilis et progressiva 4

Organism: Xenopus laevis
Source: Alliance of Genome Resources disease annotations
Evidence codes: IEA electronic annotation

An erythrokeratodermia variabilis that is characterized by severe lesions of thick scaly skin on the face and genitals, as well as thickened, red, and scaly skin on the hands and feet and that has material basis in compound heterozygous mutation in the KDSR gene on chromosome 18q21.

Associated genes (1):
- kdsr.L (3-ketodihydrosphingosine reductase L homeolog): implicated via orthology, IEA based on KDSR (Hsa)

Identifier: DOID:0080250
Synonyms: EKVP4
Parent terms: is a erythrokeratodermia variabilis; is a autosomal recessive disease
